epithelial tube formation
Homo sapiens, Harmonizome dataset GO Biological Process Annotations 2015

The developmental process pertaining to the initial formation of an epithelial tube. (Gene Ontology, GO_0072175)

Link: http://amigo.geneontology.org/amigo/term/GO:0072175
Set type: biological process

Genes (28):
CASP8, COQ7, CTNNB1, GATA3, GDNF, GREM1, HAND1, HNF1B, IFT52, IPMK, MAP3K7, MIB1, NOG, PAX2, PAX8, PODXL, RET, SIX1, SOX11, SOX4, SOX8, SOX9, STK3, STK4, TCTN1,
WNT4, WNT6, WNT9B
